# PC(18:1(11Z)/15:0)

Organism: Homo sapiens
Source: Harmonizome dataset HMDB Metabolites of Enzymes
Set type: metabolite
Association: protein-metabolite associations by manual literature curation
Measurement: association by literature curation

Genes (77):
- CLC (Charcot-Leyden crystal galectin)
- PLA2G4E (phospholipase A2 group IVE)
- ATP11B (ATPase phospholipid transporting 11B (putative))
- PLSCR2 (phospholipid scramblase 2)
- PEMT (phosphatidylethanolamine N-methyltransferase)
- ATP8B1 (ATPase phospholipid transporting 8B1)
- PTDSS1 (phosphatidylserine synthase 1)
- PLA2G12A (phospholipase A2 group XIIA)
- LYPLA1 (lysophospholipase 1)
- PITPNM1 (phosphatidylinositol transfer protein membrane associated 1)
- PLCD3 (phospholipase C delta 3)
- ATP9A (ATPase phospholipid transporting 9A)
- CHPT1 (choline phosphotransferase 1)
- PITPNM2 (phosphatidylinositol transfer protein membrane associated 2)
- PLA2G5 (phospholipase A2 group V)
- ATP10B (ATPase phospholipid transporting 10B (putative))
- PITPNB (phosphatidylinositol transfer protein beta)
- PLSCR5 (phospholipid scramblase family member 5)
- ATP11C (ATPase phospholipid transporting 11C (ATP11C blood group))
- PLD2 (phospholipase D2)
- PLSCR3 (phospholipid scramblase 3)
- LPCAT2 (lysophosphatidylcholine acyltransferase 2)
- PLA2G2A (phospholipase A2 group IIA)
- LPCAT3 (lysophosphatidylcholine acyltransferase 3)
- PLSCR1 (phospholipid scramblase 1)
- PLA2G10 (phospholipase A2 group X)
- PLA2G4B (phospholipase A2 group IVB)
- LRAT (lecithin retinol acyltransferase)
- ATP10D (ATPase phospholipid transporting 10D (putative))
- PLA2G3 (phospholipase A2 group III)
- PLA2G12B (phospholipase A2 group XIIB)
- PLA2G2D (phospholipase A2 group IID)
- PNPLA6 (patatin like domain 6, lysophospholipase)
- PLB1 (phospholipase B1)
- PLD4 (phospholipase D family member 4)
- ARFGAP1 (ARF GTPase activating protein 1)
- PLA2G15 (phospholipase A2 group XV)
- PCYT1B (phosphate cytidylyltransferase 1B, choline)
- ATP8B4 (ATPase phospholipid transporting 8B4 (putative))
- LCAT (lecithin-cholesterol acyltransferase)
- PLD6 (phospholipase D family member 6)
- PLD3 (phospholipase D family member 3)
- SGMS2 (sphingomyelin synthase 2)
- PLA2G2C (phospholipase A2 group IIC)
- ATP8A2 (ATPase phospholipid transporting 8A2)
- PLA2G1B (phospholipase A2 group IB)
- PLA2G4C (phospholipase A2 group IVC)
- MOGAT2 (monoacylglycerol O-acyltransferase 2)
- LPCAT1 (lysophosphatidylcholine acyltransferase 1)
- CHKA (choline kinase alpha)
- PITPNA (phosphatidylinositol transfer protein alpha)
- APOA5 (apolipoprotein A5)
- PITPNM3 (PITPNM family member 3)
- PLA2G4F (phospholipase A2 group IVF)
- PLA2G4A (phospholipase A2 group IVA)
- PCYT1A (phosphate cytidylyltransferase 1A, choline)
- PLTP (phospholipid transfer protein)
- PLA2G6 (phospholipase A2 group VI)
- BDH1 (3-hydroxybutyrate dehydrogenase 1)
- PEBP1 (phosphatidylethanolamine binding protein 1)
- PCTP (phosphatidylcholine transfer protein)
- ABCB4 (ATP binding cassette subfamily B member 4)
- PLA2G4D (phospholipase A2 group IVD)
- ATP8B2 (ATPase phospholipid transporting 8B2)
- PLSCR4 (phospholipid scramblase 4)
- PLA2G2E (phospholipase A2 group IIE)
- PLA2G2F (phospholipase A2 group IIF)
- CEPT1 (choline/ethanolamine phosphotransferase 1)
- ATP11A (ATPase phospholipid transporting 11A)
- PEBP4 (phosphatidylethanolamine binding protein 4)
- PLD1 (phospholipase D1)
- ATP8A1 (ATPase phospholipid transporting 8A1)
- ATP8B3 (ATPase phospholipid transporting 8B3)
- ATP10A (ATPase phospholipid transporting 10A (putative))
- LYPLA2 (lysophospholipase 2)
- SGMS1 (sphingomyelin synthase 1)
- SCGB1A1 (secretoglobin family 1A member 1)

Link: http://www.hmdb.ca/metabolites/HMDB08066
